Bartter disease type 1
Homo sapiens, Alliance of Genome Resources disease annotations

A Bartter disease that has material basis in homozygous or compound heterozygous mutation in the sodium-potassium-chloride cotransporter-2 gene (SLC12A1) on chromosome 15q21.

Identifier: DOID:0110142
Synonyms: BARTS1; Bartter syndrome type 1; Bartter syndrome type 1 antenatal; Hyperprostaglandin E syndrome 1; HYPOKALEMIC ALKALOSIS WITH HYPERCALCIURIA 1, ANTENATAL; Hypokalemic alkalosis with hypercalciuria, antenatal
Parent terms: is a Bartter disease
Evidence codes: IAGP association of genotype and phenotype; IEA electronic annotation

Associated genes (1):
- SLC12A1 (solute carrier family 12 member 1): implicated via orthology, IEA based on Slc12a1 (Mmu) | implicated, IAGP
